Disease: primary ovarian insufficiency 11
Species: Danio rerio
Database: Alliance of Genome Resources disease annotations
Description: A primary ovarian insufficiency that is characterized by secondary amenorrhea and hypergonadotropic ovarian insufficiency, with elevated serum follicle-stimulating hormone levels before age 40 years and that has material basis in heterozygous mutation in the ERCC6 gene on chromosome 10q11.
Identifier: DOID:0080868
Synonyms: POF11; premature ovarian failure 11
Parent terms: is a autosomal dominant disease; is a primary ovarian insufficiency
Evidence codes: IEA electronic annotation

Associated genes (1):
- ercc6 (ERCC excision repair 6, chromatin remodeling factor): implicated via orthology, IEA based on ERCC6 (Hsa)
